# combined oxidative phosphorylation deficiency 41

Organism: Homo sapiens
Source: Rat Genome Database disease ontology annotations
Evidence codes: IAGP association of genotype and phenotype

A combined oxidative phosphorylation deficiency that has material basis in homozygous or compound heterozygous mutation in the GATB gene on chromosome 4q31.3.

Genes annotated directly (1):
- GATB (glutamyl-tRNA amidotransferase subunit B): IAGP from ClinVar; IAGP from OMIM; IAGP from ClinVar PMID:25741868; 1 more

Identifier: DOID:0112119
Synonyms: COXPD41; GATB-RELATED CONDITION
Parent terms: is a autosomal recessive disease; is a combined oxidative phosphorylation deficiency
